Organism: Homo sapiens
Source: miEAA, miRWalk GO mature

microRNAs (20):
hsa-let-7a-5p hsa-miR-124-3p hsa-miR-132-3p hsa-miR-15b-5p hsa-miR-16-5p hsa-miR-17-5p hsa-miR-181d-5p hsa-miR-186-5p hsa-miR-193b-3p hsa-miR-196a-5p hsa-miR-320a-3p hsa-miR-324-5p hsa-miR-331-3p hsa-miR-373-3p hsa-miR-484 hsa-miR-589-5p hsa-miR-615-3p hsa-miR-92b-3p hsa-miR-93-5p hsa-miR-96-5p

microRNA set: GO0045730 respiratory burst
